# Penbutolol Action Pathway

Organism: Homo sapiens
Source: SMPDB, Enrichment Map gene sets

Genes (47):
ATP1B2, PLN, ATP1A2, HCN4, KCNJ11, ATP2A2, KCNJ4, KCNJ2, CACNA1G, ABCC8, ATP1B3, PRKACA, KCNK1, ATP1A3, KCNIP2, KCNQ1, ATP1A1, FXYD2, RYR2, ADRB1, SNTB2, CACNA2D2, CACNA1H, ATP1B4, KCNJ3,
SNTA1, TPM1, CACNA1C, DLG1, PRKAR1A, SCN5A, KCNJ5, KCNJ8, ABCC9, SNTB1, CACNB1, KCNE1, ATP1B1, SLC8A1, KCNE2, KCNH2, CHRM2, ALG10B, ATP1A4, KCNA5, TPM2, KCND3

Identifier: SMP0000305
